PRKCD.PKCD (protein kinase C delta)
Homo sapiens, PTMsigDB

Category: kinase substrate sites from in vitro kinase-to-phosphosite screens

Substrates and sites (6):
- ACLY (ATP citrate lyase): S656
- EIF5B (eukaryotic translation initiation factor 5B): S183; S222
- CHERP (calcium homeostasis endoplasmic reticulum protein): S904
- RPL26 (ribosomal protein L26): S9
- H2BC21 (H2B clustered histone 21): S39
- PRKCD (protein kinase C delta): S299; S302; S304; S215; S631; T218; T295
